PMC7927998-2020 249243 SLOMA SUPPL TAB2.xls-UP Coding patient1-SKAP2
Homo sapiens, Enrichr library Rummagene signatures

Study: PMC7927998
Set type: gene sets mined from supplementary tables of open-access papers
Resource: https://rummagene.com/

Labelled up (230):
HOXA6, SEMA3C, IL24, RNF208, YPEL3, GYPA, ANXA1, H4C16, ECM1, SH2D2A, SPRED1, SAV1, MSRB2, ATP1B4, CYP1B1, MYO10, SELP, AHRR, CLDND2, CELA2A, NQO1, HTATIP2, CYP11A1, H4C5, TMEM35B,
NUP98, PHACTR4, SFRP5, NUDT8, LYG1, PELI1, GRINA, HOXB4, GCNT4, GLMP, ALPG, HOXB6, ALPP, OTUB1, COMMD3, CD37, LTC4S, TP53I11, MMP2, OR2L5, LUM, NEK7, MAF, LAT, RRN3P2,
FREM1, TBXAS1, REL, NRXN3, ENPP3, HEY1, PHLDA2, DUSP6, GATA5, KDELR3, SYTL4, ABLIM3, CXCL2, MSX1, HEG1, CD69, H4C13, NLK, CYTIP, KIAA0513, PCBD1, RNF103, WASF1, ARL4C, VIM,
FAT1, PBX3, PRSS23, HTR1F, CELA2B, HOXB3, STRIP2, RGS6, OR2L8, H4C11, ZNF503, IL23A, OLFM3, CRHBP, PROSER1, ZFAND6, SECISBP2L, CNTNAP2, LOX, GDF10, SYNE3, F13A1, AHR, TMEM138, VWF,
OR2L3, NRIP1, RRN3, PTPRCAP, LPXN, CMTM3, H4C12, CXCR3, RAB27B, HOXA5, PPBP, STARD9, CHGB, SOCS2, TOX, SMIM3, NFAT5, TAS2R13, H4C6, MYL9, CRIP1, BMP6, HIPK3, TYROBP, VCAN,
CCL1, CXCL1, COPZ2, GZMB, ZNF654, PLXDC2, HOXA7, CORO1A, TCF12, ALOX5AP, CD9, H4C14, NOTCH2, SLC38A6, HOXA2, ALPI, COL2A1, FRAS1, MFAP3, MECOM, HPGDS, H4C8, CNR2, H4C9, VNN1,
CLN3, HOPX, WNK1, CD48, H4C4, CALHM2, ITGAL, RHOH, SAMSN1, EVI2B, CGNL1, MAPRE2, TAFA2, S100A5, IL33R, HMGA2, PHLPP1, GZMH, CACNB2, CD52, C5AR1, CD6, MMRN1, HOXA3, H4C3,
S100A10, HOXA4, EVI2A, ARRDC3, SLC18A2, VCL, NRSN2, WDR91, SLC12A8, MLLT3, H2AC21, RHOC, C1QL3, SERPINB1, ZMAT5, HOXB2, PTPRD, GYPB, TNS4, ARID5B, SLC45A3, RBPMS, VMP1, OSBPL6, MEIS1,
SLC2A6, FTSJ1, TMEM158, ZNF521, METTL27, GYPE, LRGUK, SFXN3, AFTPH, TRPS1, PLA2G4A, FOXP1, SLC9A7, TIPE2, HOXB9, ATP6V0E2, H4C1, H4C2, H4C15, CXCL3, HOXB5, EREG, HOXA9, IGFBP4, ST6GAL2,
VEGFC, LRRC4, OR2L2, SOCS1, RTN4RL2
